# HOXC10 (homeobox C10)

Organism: Homo sapiens
Source: ChEA3, Enrichr query co-occurrence library
Content: the 300 genes that most often appear with the factor in gene lists submitted for enrichment analysis

Co-occurring genes (299):
HOXC9, HOXC6, HOXC8, HOXA10, HOXC11, HOXC4, HOXC13, CXCL10, HOXA5, HOXA9, PITX1, HOXA7, HOXD10, BHLHE40, HOXC5, CCN1, FOS, NR2F2, COL1A1, HOXB7, HOXD8, AURKB, PXDN, HOXD9, DDR2,
OSER1, FOXC1, HOXB6, MLF2, HOXB9, EGR1, TFAP2A, SERPINB8, TINAGL1, HOXB3, SIX1, COL5A1, SOX9, GATA3, HOXD11, IGFBP5, ATF3, HOXB5, HOOK1, IRX3, LHX2, ADAMTS1, CYP1B1, TBX15, CPA4,
HOXB2, WNT5A, TGFBI, MEIS2, CCND1, IGFBP3, PTP4A3, PITX2, CDKN2A, LOXL2, TBX2, KLF4, FN1, FOXA1, PRRX1, EN1, TWIST1, KRT19, CCN2, CXXC1, IGFBP6, NCOA3, HOOK2, HOXB8, ADM,
FOXD1, COL12A1, HOXA11, FOXC2, GPRC5A, HOTAIR, PCDHB16, MECOM, LOX, CDKN1A, COL5A2, POSTN, MAFB, PPARG, KRT8, EMX2, FGFR1, PRSS23, MMP9, FST, COL3A1, EGR3, DLEC1, HMGA2, CXCL12,
KIF26B, SHOX2, ZBTB16, LEF1, TIMP3, HOXD13, ADAM12, TBX3, SIM2, NPRL3, DCN, HOXB4, TGFBR3, PDGFRA, COMP, BGN, COL2A1, SULF1, PTX3, TNC, GDF15, MSX1, EFEMP1, DLX2, EGR2,
HOXA2, SFRP1, TFAP2C, MRTFA, CCL2, NFIB, SNAI2, ALDH1A3, GPNMB, COL1A2, MMP2, EGFR, LRIG1, HHAT, HOXA13, TGFB2, PTGS2, GATA6, ONECUT2, DLX1, NRN1, MYC, IRS2, LUM, LPAR1,
ALX4, EBF1, VCAN, HOXC12, IGFBP2, HOXB13, SOX11, ID4, PLAU, ID2, OSR2, CRABP2, CRYAB, GATD3, EEF1A2, MFAP2, TNNT1, EFNA2, SEMA3C, EDN1, GAS1, INHBB, HOXA3, MSX2, LGALS1,
WT1, THBS1, ID3, ZIC2, COL11A1, IGF2, ANGPTL4, MEST, CSTB, FADS1, NR2F1, CDH2, NFIA, PLPPR3, JUNB, LAMC2, PKN1, H19, LPL, FOSL1, SERPINE1, ZIC1, HTRA1, PDK4, FOSB,
UNC5B, TFPI2, GATA4, EBF2, ID1, DUSP6, SLC16A3, DDIT4, GPX3, GSN, CREB3L1, HOXA4, CTHRC1, SFRP2, EN2, PCDHGA5, TBX18, NR4A2, REXO2, SLC7A5, MME, FLNC, ASIC2, KRT18, IGFBP4,
BMP2, APOD, HSPB1, POPDC1, DKK1, COL6A3, MEIS1, SGK1, GHR, ANXA1, GREM1, FOXQ1, ACTA2, TXNIP, RET, BMP4, FMO4, MNX1, STC2, C3, TIMP1, C1QTNF1, SERPINE2, PMEPA1, THBS2,
FBN1, IL6, HEY1, CELSR1, JUN, AMIGO2, FZD7, NPTX2, DSP, FANCA, PCOLCE2, TSPAN8, TBX1, LTBP3, S100A6, SOX2, GATA2, SLIT1, EPAS1, IER3, COL4A1, GPC3, FZD2, CXCL14, CCN4,
SMIM29, PAX6, MGP, SOCS2, CD44, KRT7, CNTN1, FOXF1, INHBA, SCARA3, AKAP12, SDC1, VDR, TAGLN, MRC2, NTRK2, SERPINF1, HSPB8, NUPR1, HMOX1, LRRC15, VGLL3, SIX2, ANKRD1
